Organism: Homo sapiens
Source: MSigDB 2026.2.Hs, GO molecular function

Members (14):
SLC35A1 SLC35A2 SLC35A3 SLC35A4 SLC35A5 SLC35B1 SLC35B4 SLC35C1 SLC35D1 SLC35D2 SLC35D3 SLC35D4 SLC35E3 SLC35G3

Set: GOMF_NUCLEOTIDE_SUGAR_TRANSMEMBRANE_TRANSPORTER_ACTIVITY
nucleotide-sugar transmembrane transporter activity
Exact source: GO:0005338
